GO term: corticotropin-releasing hormone receptor 1 binding
Species: Mus musculus
Database: Gene Ontology annotations
Description: Binding to a corticotropin-releasing hormone receptor 1 (CRHR1). CRHR1 is the major subtype in the pituitary corticotroph, and mediates the stimulatory actions of corticotropin-releasing hormone on corticotropin hormone secretion. CRHR1 are also located in cortical areas of the brain, cerebellum and limbic system.
Identifier: GO:0051430
Synonyms: CRHR1 binding; type 1 corticotropin releasing factor receptor binding; type 1 corticotropin-releasing factor receptor binding
Parent terms: is a corticotropin-releasing hormone receptor binding
Aspect: molecular function
Evidence codes: IBA biological aspect of ancestor; IEA electronic annotation; ISO sequence orthology

Genes annotated directly (4):
- Gnas (GNAS complex locus): enables, ISO
- Crh (corticotropin releasing hormone): enables, IBA; ISO; IEA
- Ucn (urocortin): enables, IBA; ISO; IEA
- Gnao1 (guanine nucleotide binding protein, alpha O): enables, IBA; ISO
